abnormal Reichert's cartilage morphology
Mus musculus, Mouse Genome Informatics, Mammalian Phenotype annotations of single-gene genotypes

any structural anomaly of the cartilage found in the mesenchyme of the second pharyngeal arch in the embryo from which develop the stapes, styloid process, lesser horn and upper part of the body of the hyoid bone; its proximal end gives rise to the stylohyoid ligament

Identifier: MP:0004915
Synonyms: abnormal hyoid cartilage morphology; abnormal Reichert cartilage morphology; abnormal Reicherts cartilage morphology; abnormal second pharyngeal arch cartilage morphology
Parent terms: is a abnormal cartilage morphology; is a abnormal craniofacial development
Child terms with annotated genes: absent Reichert cartilage (1)

Genes whose perturbation gives this phenotype (3):
- Foxc1 (forkhead box C1): Foxc1<ch>/Foxc1<ch>
- Bmper (BMP-binding endothelial regulator): Bmper<tm1Ysas>/Bmper<tm1Ysas> PMID:17035289; Bmper<tm2Ysas>/Bmper<tm2Ysas> PMID:17035289
- Pax9 (paired box 9): Pax9<tm1Rbal>/Pax9<tm1Rbal> PMID:9732271
